Disease: Hypobetalipoproteinemias
Species: Homo sapiens
Database: DisGeNET, all sources
UMLS: C0020597
Class: Disease or Syndrome

Score 0.1 to 0.3 (1):
- APOB (apolipoprotein B)

Score below 0.1, mostly text-mined (19):
- MTTP (microsomal triglyceride transfer protein)
- ANGPTL3 (angiopoietin like 3)
- PCSK9 (proprotein convertase subtilisin/kexin type 9)
- APOE (apolipoprotein E)
- LDLR (low density lipoprotein receptor)
- MT1B (metallothionein 1B)
- SAR1B (secretion associated Ras related GTPase 1B)
- PANK2 (pantothenate kinase 2)
- APOA1 (apolipoprotein A1)
- APOC2 (apolipoprotein C2)
- CAD (carbamoyl-phosphate synthetase 2, aspartate transcarbamylase, and dihydroorotase)
- EFNA5 (ephrin A5)
- LGALS1 (galectin 1)
- LPA (lipoprotein(a))
- PRL (prolactin)
- TYRP1 (tyrosinase related protein 1)
- PLA2G7 (phospholipase A2 group VII)
- COG2 (component of oligomeric golgi complex 2)
- JPH3 (junctophilin 3)
